# multiple myeloma

Organism: Homo sapiens
Source: PTMsigDB
Category: disease-associated sites curated by PhosphoSitePlus

Proteins with sites that go up (6):
- CHEK1 (checkpoint kinase 1): S317 up; S345 up; PMID 35190641
- EZH2 (enhancer of zeste 2 polycomb repressive complex 2 subunit): S21 up; PMID 26517694
- H2AX (H2A.X variant histone): S139 up; PMID 35190641
- KIF11 (kinesin family member 11): T926 up; PMID 25660025
- RPS6KA3 (ribosomal protein S6 kinase A3): S227 up; PMID 23012246
- STOML2 (stomatin like 2): S17 up; PMID 24676687

Proteins with sites that go down (1):
- SLAMF7 (SLAM family member 7): Y284 down; PMID 25312647
